# neuron projection arborization (GO:0140058)

Organism: Homo sapiens
Source: miEAA, GO Annotations indirect mature

microRNAs (35):
- hsa-miR-670-3p
- hsa-miR-548aw
- hsa-miR-144-5p
- hsa-miR-31-3p
- hsa-miR-126-3p
- hsa-miR-5093
- hsa-miR-6768-3p
- hsa-miR-3688-3p
- hsa-miR-4705
- hsa-miR-4662a-5p
- hsa-miR-5088-5p
- hsa-miR-340-5p
- hsa-miR-148a-3p
- hsa-miR-584-3p
- hsa-miR-300
- hsa-miR-548x-5p
- hsa-miR-548f-5p
- hsa-miR-584-5p
- hsa-miR-148b-3p
- hsa-miR-145-5p
- hsa-miR-146a-5p
- hsa-miR-4753-5p
- hsa-miR-548g-5p
- hsa-miR-1238-3p
- hsa-miR-506-3p
- hsa-miR-335-5p
- hsa-miR-1468-3p
- hsa-miR-124-3p
- hsa-miR-3158-3p
- hsa-miR-4446-3p
- hsa-miR-196a-5p
- hsa-miR-6507-5p
- hsa-miR-548aj-5p
- hsa-miR-1251-3p
- hsa-miR-135a-5p
